TNF receptor signaling pathway
Rattus norvegicus, NCI-Nature Pathway Interaction Database, Enrichment Map gene sets

Note: members projected from human orthologs

Genes (40):
Traf2, Prkcz, Nsmaf, Birc2, Fadd, Smpd2, Rack1, Map2k7, Stat1, Adam17, Map3k3, Ikbkg, Casp8, Map2k3, Cyld, Tnfrsf1a, Madd, Chuk, Tab2, Tnf, Map4k2, Prkci, Cav1, Tnfrsf1b, Rffl,
Txn1, Map3k1, Nfkb1, Smpd1, Rela, Nrk, Birc3, Ripk1, Tnik, Map4k5, Ikbkb, Bag4, Sqstm1, Map4k3, Map3k7
